# vertebra 4

Organism: Danio rerio
Source: ZFIN single-gene phenotypes, by affected structure or process
Aspect: zebrafish anatomy

Vertebra that is posteriorly adjacent to vertebra 3.

Genes whose perturbation gives this phenotype (2):
- hmx1 (H6 family homeobox 1): (mineralized) hmx1<iro3/iro3> ZDB-PUB-220413-4; (mineralized) hmx1<iro2/iro2> ZDB-PUB-220413-4
- hoxc6a (homeobox C6a): (malformed) hoxc6a<sud122/sud122> ZDB-PUB-240629-7

Further genes annotated to more specific terms (1):
- trpm7 (transient receptor potential cation channel, subfamily M, member 7)

Identifier: ZFA:0001170
Parent terms: is a Weberian vertebra
Child terms with annotated genes: os suspensorium (1); parapophysis/rib (1)
